Organism: Homo sapiens
Source: miEAA, GO Annotations indirect mature

microRNAs (75):
- hsa-let-7b-5p
- hsa-let-7e-5p
- hsa-miR-106b-5p
- hsa-miR-1250-3p
- hsa-miR-1296-5p
- hsa-miR-142-5p
- hsa-miR-17-5p
- hsa-miR-192-5p
- hsa-miR-20a-5p
- hsa-miR-20b-5p
- hsa-miR-21-5p
- hsa-miR-215-5p
- hsa-miR-24-3p
- hsa-miR-2909
- hsa-miR-3148
- hsa-miR-3164
- hsa-miR-32-5p
- hsa-miR-324-3p
- hsa-miR-335-3p
- hsa-miR-340-5p
- hsa-miR-3609
- hsa-miR-3613-3p
- hsa-miR-423-3p
- hsa-miR-4284
- hsa-miR-4512
- hsa-miR-4708-5p
- hsa-miR-4756-3p
- hsa-miR-505-3p
- hsa-miR-519d-3p
- hsa-miR-526b-5p
- hsa-miR-548a-5p
- hsa-miR-548ab
- hsa-miR-548ad-5p
- hsa-miR-548ae-5p
- hsa-miR-548ah-5p
- hsa-miR-548ak
- hsa-miR-548am-5p
- hsa-miR-548ap-5p
- hsa-miR-548aq-5p
- hsa-miR-548ar-5p
- hsa-miR-548as-5p
- hsa-miR-548au-5p
- hsa-miR-548av-5p
- hsa-miR-548ay-5p
- hsa-miR-548b-5p
- hsa-miR-548bb-5p
- hsa-miR-548c-5p
- hsa-miR-548d-5p
- hsa-miR-548h-5p
- hsa-miR-548i
- hsa-miR-548j-5p
- hsa-miR-548k
- hsa-miR-548l
- hsa-miR-548o-5p
- hsa-miR-548w
- hsa-miR-548y
- hsa-miR-559
- hsa-miR-5590-3p
- hsa-miR-564
- hsa-miR-5696
- hsa-miR-579-3p
- hsa-miR-625-3p
- hsa-miR-664b-3p
- hsa-miR-6781-5p
- hsa-miR-6792-5p
- hsa-miR-6820-3p
- hsa-miR-6895-5p
- hsa-miR-7160-3p
- hsa-miR-7977
- hsa-miR-8054
- hsa-miR-877-3p
- hsa-miR-92a-3p
- hsa-miR-92b-3p
- hsa-miR-93-5p
- hsa-miR-96-5p

microRNA set: negative regulation of Fc-gamma receptor signaling pathway involved in phagocytosis (GO:1905450)
